ribonucleoprotein complex export from nucleus (GO:0071426)
Drosophila melanogaster, FlyEnrichr library GO Biological Process GeneRIF

Set type: genes linked to the term through PubMed papers that mention both

Genes (16):
- AGO3 (Argonaute 3)
- armi (armitage)
- aub (aubergine)
- betaTub56D (beta-Tubulin at 56D)
- btz (barentsz)
- Cbp80 (cap binding protein 80)
- e(y)2 (enhancer of yellow 2)
- eIF4A (eukaryotic translation initiation factor 4A)
- Moe (Moesin)
- nonA (no on or off transient A)
- Nup98-96 (Nucleoporin 98-96kD)
- piwi (P-element induced wimpy testis)
- Pur-alpha (Purine-rich binding protein-alpha)
- Rae1 (Rae1)
- Ref1 (RNA and export factor binding protein 1)
- zuc (zucchini)
